Gene set: Abnormal Serotonin Level MP:0005322
Species: Mus musculus
Database: Enrichr library MGI Mammalian Phenotype Level 4 2024
Set type: genes associated with a phenotype
Resource: http://www.informatics.jax.org/

Genes (17):
Gtf2ird1 Nos1 Snap25 Bdnf Pts Tph2 Gria1 Nr4a2 Nos3 Tph1 Slitrk2 Tnc Maged1 Lpar1 Slc18a2 Htr1a S100a10
